Organism: Mus musculus
Source: miEAA, GO Annotations indirect mature

microRNAs (3):
- mmu-miR-181a-5p
- mmu-miR-324-3p
- mmu-miR-758-3p

microRNA set: positive regulation of endodermal cell differentiation (GO:1903226)
